G-rich strand telomeric DNA binding
Arabidopsis thaliana, Gene Ontology annotations

Binding to G-rich, single-stranded, telomere-associated DNA.

Identifier: GO:0098505
Parent terms: is a single-stranded telomeric DNA binding
Aspect: molecular function
Evidence codes: IBA biological aspect of ancestor

Genes annotated directly (2):
- AtPOT1b (Nucleic acid-binding, OB-fold-like protein): enables, IBA
- AtPOT1a (Nucleic acid-binding, OB-fold-like protein): enables, IBA
